Organism: Homo sapiens
Source: CellMarker 2.0
Tissue: Renal glomerulus
Condition: normal

Marker genes (2):
- PODXL (podocalyxin like): experiment (PMID 33067313)
- Ezrin: experiment (PMID 9853258)

Cell type: Podocyte, Renal glomerulus
Cell Ontology: CL:0000653
Papers: The plasma membrane-actin linking protein, ezrin, is a glomerular epithelial cell marker in glomerulogenesis, in the adult kidney and in glomerular injury. Kidney international 1998 (PMID 9853258) | Connectivity Mapping Identifies BI-2536 as a Potential Drug to Treat Diabetic Kidney Disease. Diabetes 2020 (PMID 33067313)
